PMC2677763__F7a
Homo sapiens, Harmonizome dataset PFOCR Pathway Figure Associations 2023

Gene expression profiling analysis reveals arsenic-induced cell cycle arrest and apoptosis in p53-proficient and p53-deficient cells through differential gene pathways (Pathway Figure Optical Character Recognition, )

Study: PMC2677763
Link: https://pfocr.wikipathways.org/figures/PMC2677763__F7a.html
Set type: pathway

Genes (50):
ATF1, ATF2, ATF3, ATF4, ATF5, ATF7IP, BATF, CAT, EPHX1, EPHX2, FOS, FOSB, FOSL1, FOSL2, GGT1, GPX1, GPX2, GPX3, GPX4, GPX5, GPX7, GSR, GSS, GSTA2, GSTA3,
GSTA4, GSTK1, GSTM1, GSTM2, GSTM3, GSTO2, GSTT2, GSTZ1, HMOX1, HMOX2, IDH1, JUN, JUNB, KEAP1, KLHL1, KLHL10, MAF, MAFF, MAFG, MAFK, MGST1, PRDX1, PRDX2, SOD1, UGT8
